Organism: Rattus norvegicus
Source: NCI-Nature Pathway Interaction Database, Enrichment Map gene sets
Note: members projected from human orthologs

Genes (17):
Dhh, Ptch1, Arrb2, Grk2, Boc, Pthlh, Lrp2, Lrpap1, Smo, Tgfb2, Hhip, Gli2, Shh, Akt1, Cdon, Ihh, Pik3r1

Pathway: Signaling events mediated by the Hedgehog family
